rhod
Homo sapiens, Harmonizome dataset GeneRIF Biological Term Annotations

ras homolog family member D. Ras homolog, or Rho, proteins interact with protein kinases and may serve as targets for activated GTPase. They play a critical role in muscle differentiation. The protein encoded by this gene binds GTP and is a member of the small GTPase superfamily. It is involved in endosome dynamics and reorganization of the actin cytoskeleton, and it may coordinate membrane transport with the function of the cytoskeleton. Two transcript variants encoding different isoforms have been found for this gene. [provided by RefSeq, Jul 2014] (NCBI Entrez Gene Database, 29984)

Set type: biological term
Association: gene-biological term associations from literature-supported statements describing functions of genes
Measurement: association by literature curation

Genes (9):
PLXNB1, RND1, RHOD, DAPK3, FILIP1, RHAG, ICAM4, WHAMM, RAC1
